# mitotic spindle pole body insertion into the nuclear envelope

Organism: Candida parapsilosis CDC317
Source: Gene Ontology annotations
Aspect: biological process
Evidence codes: IEA electronic annotation

A process in which the duplicated mitotic spindle pole body is inserted into a fenestra which opens in the nuclear envelope in early mitosis, and is subsequently tethered to the membrane.

Genes annotated directly (2):
- CPAR2_107070 (nucleoporin): acts upstream of or within, IEA
- CPAR2_805780 (uncharacterized protein): acts upstream of or within, IEA

Identifier: GO:0140480
Synonyms: establishment of spindle pole body localisation in nuclear envelope; establishment of spindle pole body localization in nuclear envelope; establishment of spindle pole body localization to nuclear envelope
Parent terms: is a mitotic spindle pole body localization
